# GOBP_PHOSPHORUS_METABOLIC_PROCESS

Organism: Homo sapiens
Source: MSigDB 2026.2.Hs, GO biological process

phosphorus metabolic process

Members (1050):
ABCA2 ABCA3 ABCA8 ABCC6 ABHD12 ABHD12B ABHD14B ABHD16A ABHD16B ABHD3 ABHD4 ABHD5 ABHD6 ABHD8 ACACA ACACB ACAT1 ACLY ACMSD ACO1 ACOT1 ACOT11 ACOT12 ACOT2 ACOT4
ACOT6 ACOT7 ACOT8 ACOT9 ACP3 ACP6 ACSBG1 ACSBG2 ACSF2 ACSF3 ACSL1 ACSL3 ACSL4 ACSL5 ACSL6 ACSM1 ACSM2A ACSM2B ACSM3 ACSM4 ACSM5 ACSM6 ACSS1 ACSS2 ACTN3
ADA ADCY1 ADCY10 ADCY2 ADCY3 ADCY4 ADCY5 ADCY6 ADCY7 ADCY8 ADCY9 ADCYAP1R1 ADK ADNP ADPGK ADSL ADSS1 ADSS2 AFMID AGPAT1 AGPAT2 AGPAT3 AGPAT4 AGPAT5 AK1
AK2 AK3 AK4 AK5 AK9 ALDH1L1 ALDH1L2 ALDOA ALDOB ALDOC ALOX15 ALOX15B ALPL AMDHD2 AMPD1 AMPD2 AMPD3 ANGPTL3 ANKH ANTKMT APOA1 APOA2 APOA4 APOC1 APOC2
APP APRT ARL2 ARNT ARV1 ASAH1 ASPDH ATG14 ATIC ATM ATP1A2 ATP1B1 ATP5F1A ATP5F1B ATP5F1C ATP5F1D ATP5F1E ATP5F1EP2 ATP5IF1 ATP5MC1 ATP5MC2 ATP5MC3 ATP5ME ATP5MF ATP5MG
ATP5MGL ATP5MJ ATP5MK ATP5PB ATP5PD ATP5PF ATP5PO ATP6V0C ATP6V1A ATP6V1B1 ATP6V1B2 ATPSCKMT AVPR1B B4GALNT2 BAAT BAD BCKDHA BCKDHB BCKDK BECN1 BEND3 BLOC1S6 BMX BPGM BPNT1
BPNT2 CAD CAPN2 CARD11 CARTPT CASK CBFA2T3 CBR4 CD244 CDA CDADC1 CDIPT CDS1 CDS2 CEPT1 CERS1 CERS4 CERS5 CERT1 CETP CHAT CHKA CHKB CHP1 CHPT1
CHRM5 CKB CKM CKMT1A CKMT1B CKMT2 CLN3 CLN8 CLPX CMAHP CMAS CMPK1 CMPK2 CNP COASY COX11 CPNE1 CPNE3 CPNE6 CPNE7 CPS1 CRLS1 CROT CSGALNACT1 CTNS
CTPS1 CTPS2 CWH43 CYP2W1 DBI DBT DCAKD DCK DCTD DCTPP1 DDHD1 DEGS1 DERA DGAT1 DGAT2 DGKA DGKB DGKD DGKE DGKG DGKH DGKI DGKK DGKQ DGKZ
DGUOK DHDDS DHODH DHRSX DIP2A DLAT DLD DLG1 DLG2 DLST DNAJC19 DNAJC30 DNM1L DNPH1 DOLK DOLPP1 DPM1 DPM2 DPM3 DPYD DPYS DTYMK DUT EDNRB EFL1
EFR3A EFR3B EIF6 ELOVL1 ELOVL2 ELOVL3 ELOVL4 ELOVL5 ELOVL6 ELOVL7 ENO1 ENO2 ENO3 ENO4 ENPP1 ENPP2 ENPP3 ENPP6 ENPP7 ENSG00000293349 ENTPD1 ENTPD2 ENTPD3 ENTPD4 ENTPD5
ENTPD6 ENTPD7 ENTPD8 EP300 EPHA2 ETNK1 ETNK2 EXTL2 FABP3 FADS1 FAR1 FAR2 FASN FBP1 FCSK FDFT1 FDPS FHIT FIG4 FIGNL1 FIS1 FITM1 FITM2 FLAD1 FLCN
FLVCR1 FMO2 FOXK1 FOXK2 FPGT FUOM FUT8 G6PC1 G6PC3 G6PD GALE GALK1 GALM GALR2 GALT GAPDH GAPDHS GARS1 GART GCDH GCK GCKR GDA GDE1 GDPD1
GDPD3 GFPT1 GFPT2 GFUS GGPS1 GIMAP7 GIT1 GK GK2 GK5 GLYAT GMDS GMPPA GMPPB GMPR GMPR2 GMPS GNAI3 GNAT1 GNB3 GNE GNPAT GNPDA1 GNPDA2 GNPNAT1
GOT1 GOT2 GPAA1 GPAM GPAT2 GPAT3 GPAT4 GPCPD1 GPD1 GPD1L GPD2 GPER1 GPHN GPI GPX4 GRPEL2 GTPBP1 GUCA1A GUCA1ANB-GUCA1A GUCA2B GUCY1A1 GUCY1A2 GUCY1B1 GUCY2C GUCY2D
GUCY2F GUK1 H6PD HAAO HACD1 HACD2 HADHA HDAC4 HDDC2 HDHD5 HIF1A HINT1 HK1 HK2 HK3 HKDC1 HMGCR HMGCS1 HMGCS2 HNF1A HPRT1 HSD17B12 HSD17B4 HSPA1A HSPA1B
HSPA8 HTD2 HTR2A HTR2B HTR2C HYCC1 HYCC2 IDH1 IDH2 IDI1 IDI2 IDO1 IDO2 IFNG IGF1 IL4 IMPA1 IMPA2 IMPDH1 IMPDH2 INPP1 INPP4A INPP4B INPP5A INPP5B
INPP5D INPP5E INPP5F INPP5J INPP5K INPPL1 INS INSR IP6K1 IP6K2 IP6K3 IPMK IPPK ISYNA1 ITPA ITPK1 ITPKA ITPKB ITPKC JMJD8 KARS1 KDSR KMO KYNU LACC1
LCAT LCLAT1 LDHA LDHB LDHC LDLR LGALS13 LHCGR LINC03106 LIPC LIPG LIPH LIPI LPCAT1 LPCAT2 LPCAT3 LPCAT4 LPGAT1 LPIN1 LPL LRRK2 MACROH2A1 MAGI3 MAP2K1 MBD4
MBOAT1 MBOAT2 MBOAT7 MCCC2 MCEE MDH1 MDH1B MDH2 ME1 ME2 MFN1 MFSD2A MIMS2 MINPP1 MIR30C1 MIR675 MLST8 MLXIPL MLYCD MMUT MOCOS MOCS1 MOCS2 MOCS3 MPI
MPP1 MPPE1 MT-ATP6 MT-ATP8 MT-ND1 MT-ND2 MT-ND3 MT-ND4 MT-ND4L MT-ND5 MT-ND6 MTHFD1 MTM1 MTMR1 MTMR12 MTMR14 MTMR2 MTMR3 MTMR4 MTMR6 MTMR7 MTMR8 MTMR9 MTOR MVD
MVK MYH3 MYH4 MYH6 MYH7 MYH8 NAAA NADK NADK2 NADSYN1 NAGK NAMPT NANP NANS NAPEPLD NAPRT NAXD NAXE NCOR1 NDUFA1 NDUFA10 NDUFA11 NDUFA12 NDUFA13 NDUFA2
NDUFA3 NDUFA5 NDUFA6 NDUFA7 NDUFA8 NDUFA9 NDUFAB1 NDUFB1 NDUFB10 NDUFB11 NDUFB2 NDUFB3 NDUFB4 NDUFB5 NDUFB6 NDUFB7 NDUFB8 NDUFB9 NDUFC1 NDUFC2 NDUFS1 NDUFS2 NDUFS3 NDUFS4 NDUFS5
NDUFS6 NDUFS7 NDUFS8 NDUFV1 NDUFV2 NDUFV3 NEIL1 NEIL2 NFS1 NME1 NME2 NME3 NME4 NME5 NME6 NME7 NME9 NMNAT1 NMNAT2 NMNAT3 NMRK1 NMRK2 NNMT NNT NOCT
NOX1 NPPA NPPB NPPC NPR1 NPR2 NR1H2 NR1H3 NR1H4 NT5C NT5C1A NT5C1B NT5C2 NT5C3A NT5DC4 NT5E NT5M NTHL1 NTSR1 NUDT10 NUDT11 NUDT12 NUDT14 NUDT15 NUDT16
NUDT17 NUDT18 NUDT19 NUDT2 NUDT3 NUDT4 NUDT4B NUDT5 NUDT7 NUDT8 NUPR1 NUS1 OC90 OCRL OGDH OGG1 OGT OLA1 OPA1 OSBP OSBPL10 OSBPL5 OSBPL8 OXSM P2RX7
P2RY1 P2RY6 PAFAH1B1 PAFAH1B2 PAFAH1B3 PAICS PANK1 PANK2 PANK3 PANK4 PAPSS1 PAPSS2 PARG PARP1 PARP14 PC PCCA PCK1 PCK2 PCTP PCYT1A PCYT1B PCYT2 PDE10A PDE1A
PDE2A PDE4A PDE4B PDE4C PDE4D PDE5A PDE7A PDE7B PDE8A PDE8B PDE9A PDGFA PDGFB PDHA1 PDHA2 PDHB PDHX PDK1 PDK2 PDK3 PDK4 PDP1 PDPR PDXK PDXP
PEMT PFAS PFKFB1 PFKFB2 PFKFB3 PFKFB4 PFKL PFKM PFKP PGAM1 PGAM2 PGAM4 PGAP2 PGAP3 PGAP4 PGD PGK1 PGK2 PGLS PGM1 PGM2L1 PGM3 PGP PGS1 PHB2
PI4K2A PI4K2B PI4KA PI4KAP2 PI4KB PID1 PIGA PIGB PIGC PIGF PIGG PIGH PIGK PIGL PIGM PIGN PIGO PIGP PIGQ PIGS PIGT PIGU PIGV PIGW PIGX
PIGY PIGZ PIK3C2A PIK3C2B PIK3C2G PIK3C3 PIK3CA PIK3CB PIK3CD PIK3CG PIK3R1 PIK3R3 PIK3R4 PIK3R5 PIKFYVE PINK1 PIP4K2A PIP4K2B PIP4K2C PIP4P1 PIP4P2 PIP5K1A PIP5K1B PIP5K1C PIP5KL1
PIPSL PISD PITPNC1 PITPNM1 PITPNM2 PITPNM3 PKLR PKM PLA1A PLA2G10 PLA2G12A PLA2G12B PLA2G15 PLA2G1B PLA2G2A PLA2G2C PLA2G2D PLA2G2E PLA2G2F PLA2G3 PLA2G4A PLA2G4B PLA2G4C PLA2G4D PLA2G4E
PLA2G4F PLA2G5 PLA2G6 PLA2G7 PLAA PLAAT1 PLAAT2 PLAAT3 PLAAT4 PLAAT5 PLB1 PLCB1 PLCB2 PLCB3 PLCB4 PLCD1 PLCE1 PLCG1 PLCG2 PLCH1 PLCH2 PLCL1 PLCL2 PLD1 PLD2
PLD6 PLEK PLEKHA1 PLEKHA3 PLEKHA4 PLEKHA8 PLPP1 PLPP2 PLPP3 PLPP4 PLPP5 PLPP6 PLPPR1 PLPPR2 PLPPR3 PLPPR4 PLPPR5 PLSCR1 PMM1 PMM2 PMVK PNLIPRP2 PNP PNPLA3 PNPLA6
PNPLA7 PNPLA8 PNPO PON1 PPA2 PPARA PPARD PPAT PPCDC PPCS PPIP5K1 PPIP5K2 PPP2CA PPT1 PPT2 PRDX6 PRKAA1 PRKAA2 PRKACA PRKAG1 PRKAG2 PRKAG3 PRKCD PRKN PROCA1
PRPS1 PRPS1L1 PRPS2 PRPSAP1 PRPSAP2 PRXL2C PSAP PSEN1 PTDSS1 PTDSS2 PTEN PTH PTH1R PTHLH PTPMT1 PTPRQ QPRT RAB23 RAB38 RAN RBKS RD3 REXO2 RFK RHOQ
RPE RPEL1 RPIA RPTOR RRM1 RRM2 RRM2B RUFY1 RUNDC3A SACM1L SAMD8 SAMHD1 SARM1 SBF1 SCARB1 SCP2 SDHA SDHB SDHC SDHD SELENOI SERAC1 SERINC1 SERINC2 SERINC5
SGMS1 SGMS2 SHMT1 SHPK SIRT4 SIRT6 SLC19A2 SLC19A3 SLC22A13 SLC25A10 SLC25A11 SLC25A12 SLC25A13 SLC25A18 SLC25A19 SLC25A22 SLC25A35 SLC27A2 SLC2A6 SLC30A5 SLC35A3 SLC35C1 SLC44A1 SLC44A2 SLC44A3
SLC44A4 SLC44A5 SLC4A4 SLC4A7 SMG1 SMPD1 SMPD2 SMPD3 SMPD4 SMPDL3A SMPDL3B SMUG1 SNCA SPATA18 SPHK2 SPTLC1 SPTLC2 SPTSSA SRC SRD5A3 STARD10 STARD7 STAT3 STING1 STOML2
SUCLA2 SUCLG1 SUCLG2 SULT1A1 SULT1A2 SULT1A3 SULT1A4 SULT1B1 SULT1C3 SULT1C4 SULT1E1 SULT2A1 SULT2B1 SYNJ1 SYNJ2 TAFAZZIN TALDO1 TAMM41 TDG TECR TGDS TGFB1 THEM5 THTPA TIGAR
TIPE3 TJP2 TK1 TK2 TKT TMEM150A TMEM86B TMSB4X TP53 TPI1 TPK1 TPST1 TPST2 TPTE2 TREM2 TRIM63 TSPO TTC7A TTC7B TYMP TYMS UAP1 UAP1L1 UCHL1 UCK1
UCK2 UCKL1 UCP2 UGDH UGGT1 UGGT2 UGP2 UMPS UNG UPB1 UPP1 UPP2 UPRT UVRAG UXS1 VAC14 VAPA VAPB VCP VNN1 VPS9D1 XBP1 XDH ZBTB20 ZBTB7A

Exact source: GO:0006793
